# mrna cap binding complex

Organism: Homo sapiens
Source: Harmonizome dataset COMPARTMENTS Curated Protein Localization Evidence Scores
Set type: cellular component
Association: protein-cellular component associations by integrating evidence from manual literature curation
Measurement: association by literature curation

Any protein complex that binds to an mRNA cap at any time in the lifetime of the mRNA. (Gene Ontology, GO_0005845)

Genes (12):
EIF4E RNMT RAMAC NCBP2 NCBP1 AGO2 EIF4E2 EIF4E3 FMR1 CYFIP1 EIF4E1B PIWIL1
